Organism: Danio rerio
Source: Alliance of Genome Resources disease annotations
Evidence codes: IEA electronic annotation

Associated genes (1):
- relt (RELT TNF receptor): implicated via orthology, IEA based on RELT (Hsa), Relt (Mmu)

Disease: amelogenesis imperfecta type 3C
An amelogenesis imperfecta type 3 that is characterized by hypocalcified enamel in both the primary and secondary dentition and that has material basis in homozygous mutation in the RELT gene on chromosome 11q13.
Identifier: DOID:0111722
Synonyms: AI3C; amelogenesis imperfecta, hypocalcification type, autosomal recessive; amelogenesis imperfecta type IIIC; RELT-RELATED CONDITION
Parent terms: is a autosomal recessive disease; is a amelogenesis imperfecta type 3
